Organism: Homo sapiens
Source: Harmonizome dataset COMPARTMENTS Text-mining Protein Localization Evidence Scores
Set type: cellular component
Association: protein-cellular component associations from automated text-mining of biomedical literature
Measurement: association by text-mining

Genes (115):
- FRAS1 (Fraser extracellular matrix complex subunit 1)
- FREM2 (FRAS1 related extracellular matrix 2)
- FREM3 (FRAS1 related extracellular matrix 3)
- FREM1 (FRAS1 related extracellular matrix 1)
- POU6F2 (POU class 6 homeobox 2)
- ARHGAP24 (Rho GTPase activating protein 24)
- PLAT (plasminogen activator, tissue type)
- TGFB2 (transforming growth factor beta 2)
- CCN2 (cellular communication network factor 2)
- PPCDC (phosphopantothenoylcysteine decarboxylase)
- TOR1AIP1 (torsin 1A interacting protein 1)
- ANXA5 (annexin A5)
- SIX5 (SIX homeobox 5)
- GLMN (glomulin)
- HMCN1 (hemicentin 1)
- TBC1D15 (TBC1 domain family member 15)
- CROCC (ciliary rootlet coiled-coil, rootletin)
- EFNA2 (ephrin A2)
- P2RX7 (purinergic receptor P2X 7)
- ARAP2 (ArfGAP with RhoGAP domain, ankyrin repeat and PH domain 2)
- FN1 (fibronectin 1)
- LARS1 (leucyl-tRNA synthetase 1)
- EZR (ezrin)
- OR4F29 (olfactory receptor family 4 subfamily F member 29)
- TUBB1 (tubulin beta 1 class VI)
- IFNA2 (interferon alpha 2)
- PODN (podocan)
- SLC7A11 (solute carrier family 7 member 11)
- ARPC5 (actin related protein 2/3 complex subunit 5)
- MMD (monocyte to macrophage differentiation associated)
- CLEC11A (C-type lectin domain containing 11A)
- FLNA (filamin A)
- HOXD11 (homeobox D11)
- NMNAT2 (nicotinamide nucleotide adenylyltransferase 2)
- CBL (Cbl proto-oncogene)
- CASP3 (caspase 3)
- THEM4 (thioesterase superfamily member 4)
- GDF11 (growth differentiation factor 11)
- EPHA2 (EPH receptor A2)
- ALG1 (ALG1 chitobiosyldiphosphodolichol beta-mannosyltransferase)
- ARHGAP18 (Rho GTPase activating protein 18)
- STARD13 (StAR related lipid transfer domain containing 13)
- LMNB1 (lamin B1)
- TSPO (translocator protein)
- PRB3 (proline rich protein BstNI subfamily 3)
- KIF13B (kinesin family member 13B)
- CAT (catalase)
- BAG6 (BAG cochaperone 6)
- KRIT1 (KRIT1 ankyrin repeat containing)
- TGFB1 (transforming growth factor beta 1)
- FXR1 (FMR1 autosomal homolog 1)
- ARPC2 (actin related protein 2/3 complex subunit 2)
- MAEA (macrophage erythroblast attacher, E3 ubiquitin ligase)
- MYLK (myosin light chain kinase)
- ARF6 (ARF GTPase 6)
- CYP4V2 (cytochrome P450 family 4 subfamily V member 2)
- ALB (albumin)
- VEGFA (vascular endothelial growth factor A)
- DNAH8 (dynein axonemal heavy chain 8)
- SIX2 (SIX homeobox 2)
- DIAPH2 (diaphanous related formin 2)
- FTL (ferritin light chain)
- FTH1 (ferritin heavy chain 1)
- COL1A1 (collagen type I alpha 1 chain)
- PRSS21 (serine protease 21)
- LOXL2 (lysyl oxidase like 2)
- SVIL (supervillin)
- MMP2 (matrix metallopeptidase 2)
- FMN1 (formin 1)
- ABCG4 (ATP binding cassette subfamily G member 4)
- AQP9 (aquaporin 9)
- PTPRB (protein tyrosine phosphatase receptor type B)
- FLCN (folliculin)
- SLC6A1 (solute carrier family 6 member 1)
- LTBP1 (latent transforming growth factor beta binding protein 1)
- ARHGDIB (Rho GDP dissociation inhibitor beta)
- FCF1 (FCF1 rRNA-processing protein)
- GP6 (glycoprotein VI platelet)
- ADSL (adenylosuccinate lyase)
- TIMP1 (TIMP metallopeptidase inhibitor 1)
- PDS5B (PDS5 cohesin associated factor B)
- RALB (RAS like proto-oncogene B)
- RALGDS (ral guanine nucleotide dissociation stimulator)
- SPN (sialophorin)
- CAST (calpastatin)
- TIMP2 (TIMP metallopeptidase inhibitor 2)
- CKAP2 (cytoskeleton associated protein 2)
- CLIC1 (CLIC family member 1)
- ACTA1 (actin alpha 1, skeletal muscle)
- PGF (placental growth factor)
- MYL12A (myosin light chain 12A)
- DMD (dystrophin)
- TEF (TEF transcription factor, PAR bZIP family member)
- ECI1 (enoyl-CoA delta isomerase 1)
- MMP9 (matrix metallopeptidase 9)
- LCK (LCK proto-oncogene, Src family tyrosine kinase)
- PARP1 (poly(ADP-ribose) polymerase 1)
- PER3 (period circadian regulator 3)
- HNF4A (hepatocyte nuclear factor 4 alpha)
- CNOT1 (CCR4-NOT transcription complex subunit 1)
- LMNA (lamin A/C)
- HBA1 (hemoglobin subunit alpha 1)
- MRS2 (magnesium transporter MRS2)
- SERPINB1 (serpin family B member 1)
- DIAPH3 (diaphanous related formin 3)
- HBA2 (hemoglobin subunit alpha 2)
- ATP6V0A2 (ATPase H+ transporting V0 subunit a2)
- H2BC18 (H2B clustered histone 18)
- H2BC9 (H2B clustered histone 9)
- H2BC26 (H2B clustered histone 26)
- H2BC5 (H2B clustered histone 5)
- H2BC4 (H2B clustered histone 4)
- H2BC7 (H2B clustered histone 7)
- CCR6 (C-C motif chemokine receptor 6)
- H2BC1 (H2B clustered histone 1)

Gene list: bleb
A cell extension characterized by rapid formation, rounded shape, and scarcity of organelles within the protrusions. (Gene Ontology, GO_0032059)
